# NONHSAG037102

Organism: Homo sapiens
Source: miEAA, NPInter mature

microRNAs (37):
- hsa-miR-520f-3p
- hsa-miR-520a-5p
- hsa-miR-301a-3p
- hsa-miR-520e-3p
- hsa-miR-493-5p
- hsa-miR-143-3p
- hsa-miR-373-3p
- hsa-miR-31-5p
- hsa-miR-485-3p
- hsa-miR-520c-3p
- hsa-miR-302e
- hsa-miR-224-5p
- hsa-miR-488-3p
- hsa-miR-302d-3p
- hsa-miR-106b-3p
- hsa-miR-27b-3p
- hsa-miR-3681-3p
- hsa-miR-216a-3p
- hsa-miR-342-3p
- hsa-miR-615-3p
- hsa-miR-212-5p
- hsa-miR-520d-5p
- hsa-miR-9-5p
- hsa-miR-495-3p
- hsa-miR-539-3p
- hsa-miR-144-3p
- hsa-miR-5688
- hsa-miR-302b-3p
- hsa-miR-132-3p
- hsa-miR-6088
- hsa-miR-372-3p
- hsa-miR-200c-3p
- hsa-miR-16-1-3p
- hsa-miR-302a-3p
- hsa-miR-331-3p
- hsa-miR-4770
- hsa-miR-520b-3p
